# mucosal immune response

Organism: Macaca mulatta
Source: Gene Ontology annotations
Aspect: biological process
Evidence codes: IEA electronic annotation

An immune response taking place in mucosal tissues, including those of the intestinal tract, nasal and upper respiratory tract, and genital tract.

Genes annotated directly: involved in, IEA (5):
LOC708732, FFAR2, OTUD7B, CD160, IFNLR1

Further genes annotated to more specific terms (26):
- FAU (FAU ubiquitin like and ribosomal protein S30 fusion)
- PLA2G1B (phospholipase A2 group IB)
- H2BC12 (H2B clustered histone 12)
- BPIFB1 (BPI fold containing family B member 1)
- DEFB1 (defensin beta 1)
- F6Z8S4
- H2BC26 (H2B clustered histone 26)
- H2BC5 (H2B clustered histone 5)
- LOC714001 (histone H2B type 1-K)
- H2BC17 (H2B clustered histone 17)
- LOC107000809 (large ribosomal subunit protein eL39)
- PIGR (polymeric immunoglobulin receptor)
- LTF (lactotransferrin)
- ZBTB46 (zinc finger and BTB domain containing 46)
- H2BC10 (H2B clustered histone 10)
- RNASE3 (ribonuclease, RNase A family, 3)
- H2BC18 (H2B clustered histone 18)
- CAMP (cathelicidin antimicrobial peptide)
- LOC100425237 (eosinophil cationic protein)
- H2BC14 (H2B clustered histone 14)
- APOA4 (apolipoprotein A4)
- H2BC11 (H2B clustered histone 11)
- H2BC15 (H2B clustered histone 15)
- RAB17 (RAB17, member RAS oncogene family)
- H2BC9 (H2B clustered histone 9)
- SFTPD (surfactant protein D)

Identifier: GO:0002385
Parent terms: is a organ or tissue specific immune response
Child terms with annotated genes: innate immune response in mucosa (23); immunoglobulin transcytosis in epithelial cells mediated by polymeric immunoglobulin receptor (2); mucosal tolerance induction (1)
